Mechanosensitive pickpocket ion channels (MECH-PPK)
Drosophila melanogaster, FlyBase gene groups

Identifier: FBgg0001936
Parent terms: subgroup of Mechanosensitive ion channel subunits (MECHO)

Members (5):
- ppk (pickpocket)
- ppk19 (pickpocket 19)
- ppk26 (pickpocket 26)
- ppk30 (pickpocket 30)
- rpk (ripped pocket)
